Congenital diaphragmatic hernia
Homo sapiens, DisGeNET, all sources

UMLS: C0235833
Class: Congenital Abnormality

Score 0.3 or more (21):
- GATA4 (GATA binding protein 4)
- ZFPM2 (zinc finger protein, FOG family member 2)
- GATA6 (GATA binding protein 6)
- WT1 (WT1 transcription factor)
- STAT3 (signal transducer and activator of transcription 3)
- FREM1 (FRAS1 related extracellular matrix 1)
- EPO (erythropoietin)
- CCL2 (C-C motif chemokine ligand 2)
- FGFRL1 (fibroblast growth factor receptor like 1)
- KCNQ5 (potassium voltage-gated channel subfamily Q member 5)
- RHOA (ras homolog family member A)
- CCN2 (cellular communication network factor 2)
- DES (desmin)
- FOXF1 (forkhead box F1)
- FOXC2 (forkhead box C2)
- IGF1R (insulin like growth factor 1 receptor)
- IGF2R (insulin like growth factor 2 receptor)
- INSR (insulin receptor)
- MYOD1 (myogenic differentiation 1)
- PIM1 (Pim-1 proto-oncogene, serine/threonine kinase)
- WNT11 (Wnt family member 11)

Score 0.1 to 0.3 (77):
EFNB1 PIGN FBN1 RARB MYRF GPC3 LRP2 NIPBL FRAS1 FREM2 ABL1 CDK8 CHRNG COX7B DHCR7 GPC4 FLNA GLI3 HCCS HOXD13 KCNA1 LETM1 LFNG KMT2A PBX1
PMM2 RAD21 RAP1A RAP1B DPF2 RPS28 SMARCA4 SMARCB1 SMARCC2 SMARCE1 SOX4 SOX11 TRPS1 KDM6A NSD2 NELFA KMT2D SMC1A ARID1A TRRAP SMC3 HDAC4 KIAA0586 CD96 TRAIP
FBLN5 DLL3 POGZ SIN3A SH2B1 EFEMP2 DACT1 SUFU WNT4 ROBO4 NDUFB11 SETD5 MCTP2 HDAC8 ARID1B STRA6 PORCN SLC2A10 UTP23 HES7 PGAP3 DIS3L2 RIPPLY2 MESP2 ARID2
RSPO2 KIF7

Score below 0.1, mostly text-mined (141):
- NR2F2 (nuclear receptor subfamily 2 group F member 2)
- HTC2 (hypertrichosis 2 (generalized, congenital))
- VEGFA (vascular endothelial growth factor A)
- NAT2 (N-acetyltransferase 2)
- CYP2E1 (cytochrome P450 family 2 subfamily E member 1)
- CHDH (choline dehydrogenase)
- MIR200B (microRNA 200b)
- ACTB (actin beta)
- EDN1 (endothelin 1)
- EDNRB (endothelin receptor type B)
- TGFB2 (transforming growth factor beta 2)
- ACTA2 (actin alpha 2, smooth muscle)
- BMPR2 (bone morphogenetic protein receptor type 2)
- CD44 (CD44 molecule (IN blood group))
- CRP (C-reactive protein)
- EDNRA (endothelin receptor type A)
- ELN (elastin)
- EPAS1 (endothelial PAS domain protein 1)
- GSTM1 (glutathione S-transferase mu 1)
- HLX (H2.0 like homeobox)
- IL10 (interleukin 10)
- LHCGR (luteinizing hormone/choriogonadotropin receptor)
- MEF2A (myocyte enhancer factor 2A)
- PCNA (proliferating cell nuclear antigen)
- RPS19 (ribosomal protein S19)
- SFTPB (surfactant protein B)
- SFTPC (surfactant protein C)
- SLIT3 (slit guidance ligand 3)
- TNF (tumor necrosis factor)
- DISP1 (dispatched RND transporter family member 1)
- AFP (alpha fetoprotein)
- AGER (advanced glycosylation end-product specific receptor)
- AGT (angiotensinogen)
- AGTR1 (angiotensin II receptor type 1)
- AKT1 (AKT serine/threonine kinase 1)
- ANGPT1 (angiopoietin 1)
- AQP6 (aquaporin 6)
- CASR (calcium sensing receptor)
- CAV1 (caveolin 1)
- CD79A (CD79a molecule)
- CDH15 (cadherin 15)
- CHD2 (chromodomain helicase DNA binding protein 2)
- COL1A1 (collagen type I alpha 1 chain)
- ACE (angiotensin I converting enzyme)
- DIH1 (diaphragmatic hernia 1)
- DMRT1 (doublesex and mab-3 related transcription factor 1)
- DRD4 (dopamine receptor D4)
- ECE1 (endothelin converting enzyme 1)
- EFNB2 (ephrin B2)
- EGF (epidermal growth factor)
- ELF3 (E74 like ETS transcription factor 3)
- ENG (endoglin)
- EPHB4 (EPH receptor B4)
- ERN1 (endoplasmic reticulum to nucleus signaling 1)
- ESR1 (estrogen receptor 1)
- FGF7 (fibroblast growth factor 7)
- FGF10 (fibroblast growth factor 10)
- FOXC1 (forkhead box C1)
- MTOR (mechanistic target of rapamycin kinase)
- FZD2 (frizzled class receptor 2)
- GFER (growth factor, augmenter of liver regeneration)
- GJB2 (gap junction protein beta 2)
- GPI (glucose-6-phosphate isomerase)
- NR3C1 (nuclear receptor subfamily 3 group C member 1)
- NRG1 (neuregulin 1)
- FOXA2 (forkhead box A2)
- HOXB9 (homeobox B9)
- NDST1 (N-deacetylase and N-sulfotransferase 1)
- IL4 (interleukin 4)
- ITGA6 (integrin subunit alpha 6)
- KIF22 (kinesin family member 22)
- LCN2 (lipocalin 2)
- LEP (leptin)
- LLGL1 (LLGL scribble cell polarity complex component 1)
- SMAD2 (SMAD family member 2)
- MIF (macrophage migration inhibitory factor)
- MKI67 (marker of proliferation Ki-67)
- MMP2 (matrix metallopeptidase 2)
- MYL2 (myosin light chain 2)
- NFATC2 (nuclear factor of activated T cells 2)
- NOS3 (nitric oxide synthase 3)
- SLC11A2 (solute carrier family 11 member 2)
- RAC1 (Rac family small GTPase 1)
- SDHA (succinate dehydrogenase complex flavoprotein subunit A)
- SFTPD (surfactant protein D)
- SLC6A3 (solute carrier family 6 member 3)
- SPP1 (secreted phosphoprotein 1)
- TBX1 (T-box transcription factor 1)
- TBX2 (T-box transcription factor 2)
- TBX5 (T-box transcription factor 5)
- TCF4 (transcription factor 4)
- TCF7L2 (transcription factor 7 like 2)
- DYNLT2 (dynein light chain Tctex-type 2)
- TEK (TEK receptor tyrosine kinase)
- TF (transferrin)
- NR2F1 (nuclear receptor subfamily 2 group F member 1)
- TGFA (transforming growth factor alpha)
- TIMP2 (TIMP metallopeptidase inhibitor 2)
- TM7SF2 (transmembrane 7 superfamily member 2)
- TRPC6 (transient receptor potential cation channel subfamily C member 6)
- TRV-CAC1-2 (tRNA-Val (anticodon CAC) 1-2)
- TWIST1 (twist family bHLH transcription factor 1)
- UROD (uroporphyrinogen decarboxylase)
- NR4A3 (nuclear receptor subfamily 4 group A member 3)
- GDF5 (growth differentiation factor 5)
- AXIN2 (axin 2)
- ITGA8 (integrin subunit alpha 8)
- FGF18 (fibroblast growth factor 18)
- ALDH1A2 (aldehyde dehydrogenase 1 family member A2)
- KCNQ4 (potassium voltage-gated channel subfamily Q member 4)
- TBX4 (T-box transcription factor 4)
- STARD8 (StAR related lipid transfer domain containing 8)
- ZEB2 (zinc finger E-box binding homeobox 2)
- EDIL3 (EGF like and discoidin domains 3)
- TUBA1B (tubulin alpha 1b)
- EMILIN1 (elastin microfibril interfacer 1)
- FSTL1 (follistatin like 1)
- CHMP2B (charged multivesicular body protein 2B)
- IGHV1-12 (immunoglobulin heavy variable 1-12 (pseudogene))
- NOSIP (nitric oxide synthase interacting protein)
- ASAH2 (N-acylsphingosine amidohydrolase 2)
- RGMA (repulsive guidance molecule BMP co-receptor a)
- PJA1 (praja ring finger ubiquitin ligase 1)
- SOX7 (SRY-box transcription factor 7)
- CRISPLD2 (cysteine rich secretory protein LCCL domain containing 2)
- ARRDC4 (arrestin domain containing 4)
- DSEL (dermatan sulfate epimerase like)
- EGLN3 (egl-9 family hypoxia inducible factor 3)
- XIRP2 (xin actin binding repeat containing 2)
- SLCO6A1 (solute carrier organic anion transporter family member 6A1)
- NEIL2 (nei like DNA glycosylase 2)
- PIGW (phosphatidylinositol glycan anchor biosynthesis class W)
- GSTK1 (glutathione S-transferase kappa 1)
- MIRLET7B (microRNA let-7b)
- MIR130A (microRNA 130a)
- MIR33A (microRNA 33a)
- PLF (Pulmonary function)
- SFTPA1 (surfactant protein A1)
- SFTPA2 (surfactant protein A2)
- TLX1NB (TLX1 neighbor)
- MIR1307 (microRNA 1307)
